mmu-miR-340-5p
Mus musculus, Enrichr library miRTarBase 2017

Set type: experimentally supported targets of a microRNA
Resource: http://mirtarbase.mbc.nctu.edu.tw/

Genes (576):
Abca1, Abcg1, Abhd17b, Abl2, Acadm, Acap2, Acbd3, Acer3, Acsl1, Actr2, Acvr1b, Adam10, Adam22, Adgra1, Adgrb3, Adgrl3, Adnp, Aff1, Aff4, Agap1, Agfg2, Ago1, Agrn, Akap6, Akt3,
Anapc11, Ank, Ank3, Ankrd12, Ankrd46, Anks1b, Ap1s2, Ap3m1, Apbb3, Appl1, Arb2a, Arfip1, Arhgap26, Arhgef9, Arid1a, Arid4b, Arl2bp, Arl6ip6, Armcx4, Arnt, Arrdc3, Asb7, Atp6ap2, Atxn3, Atxn7,
AU040320, Auts2, Azin1, B3galt5, B4galt2, Bcl11a, Bcl2, Bdh1, Bmp2k, Brsk2, C11ORF95, C14ORF2, C17ORF75, C1ORF27, C8ORF37, Cadm2, Cadm3, Camk2a, Camk2n1, Camta1, Cav1, Cbx1, Ccl28, Ccnt2, Ccny,
Ccser2, Cd2ap, Cdan1, Cdc123, Cdc14b, Cdc42, Cdca4, Cdh12, Cdk19, Cds2, Celf5, Cep120, Cep170, Cep20, Cfap97, Chd7, Chd9, Chl1, Chmp4b, Chst15, Ckap5, Clcn4, Cldnd1, Cltc, Cmtm6,
Cntn3, Cntnap2, Coa5, Cog3, Col9a3, Cpeb2, Creb1, Creb5, Cript, Crk, Cry2, Crybg3, Csgalnact2, Csnk1g1, Csnk1g3, Ctnnd1, Cwc25, Cxadr, Cxcl12, Cyfip1, Cyth3, Dach1, Dapk1, Dbndd2, Dcx,
Ddn, Dennd6a, Dgcr2, Dgkd, Dgke, Dlc1, Dlg2, Dmd, Dock9, Dpysl3, Dr1, Dstn, Dync1li2, Dyrk2, Edem2, Eif4enif1, Eif4g2, Elavl4, Elovl5, Eml5, Emp2, En2, Enc1, Enpp2, Entr1,
Eogt, Epha7, Ephb4, Epn2, Esyt2, Exosc1, Fam117b, Fam168b, Fam227a, Fam91a1, Fat1, Fbxl3, Fbxo21, Fbxo3, Fcho2, Fgd6, Fhip1a, Fhod3, Foxn2, Fras1, Fstl5, Fubp1, Fzd6, G3bp2, Gabpa,
Gabra6, Gabrg1, Gad1, Gas2l3, Gdf10, Glce, Glul, Gm2a, Gnptab, Golga1, Golph3, Got1, Gpd1l, Gphn, Gpr158, Grem2, Grhl1, Gria2, Has3, Hbegf, Hdac2, Hdac9, Herpud2, Hipk1, Hnrnpa0,
Hunk, Hus1, Icmt, Id2, Idh1, Ids, Igfbp3, Igsf3, Il1rapl1, Impa1, Ing3, Ino80d, Inpp5a, Insm1, Ints10, Ipcef1, Ipmk, Ism1, Itfg1, Itsn1, Jakmip2, Jcad, Jmjd4, Kat6a, Katnbl1,
Kcnj2, Kcnj3, Kcnj6, Kcnk1, Kcnk2, Kctd1, Kdm5b, Kif13a, Kif16b, Kif23, Kif5c, Klhl20, Klhl24, Klhl7, Kpna1, L3mbtl3, Lancl3, Larp4, Lgr4, Limch1, Lin28b, Lin7c, Lmtk2, Lnpep, Lnpk,
Lnx2, Lpar4, Lpcat1, Lrif1, Lrp11, Lrrc55, Lrrc58, Lsamp, Ltn1, Luc7l, Luc7l3, Maml1, Man1a2, Man2a1, Map1lc3b, Map3k1, Map3k2, Map3k7, Mapk1, Mapkapk3, Marchf6, Mast2, Mbd2, Mbtd1, Mccc1,
Mcfd2, Mcl1, Med13, Med14, Med28, Mef2a, Megf9, Memo1, Mfhas1, Mga, Mideas, Miga1, Mlf2, Mllt10, Mmgt1, Mmp16, Morf4l1, Morn4, Pfn2, Mpv17l, Msantd4, Msi2, Mtf2, Mtus1, Musk,
Mycbp2, Myh10, Mylip, Myo10, Myo5a, Myo9a, Myt1, N4bp2l2, Naa15, Napb, Nars1, Nbr1, Ncbp3, Nckap5, Ncor1, Ndnf, Ndst1, Ndufs4, Neto1, Neto2, Nfatc3, Nfia, Nipa2, Nktr, Nlgn1,
Nmrk2, Nolc1, Npnt, Npr3, Nptn, Nr1d2, Nr4a2, Nrep, Nrg3, Nsd3, Nsg2, Ntrk2, Nucks1, Nudt4, Ogt, Olfm3, Osbpl11, Otud4, Oxsr1, P2ry1, Padi2, Pafah1b2, Pak2, Pan3, Pank2,
Papola, Pard6g, Parp11, Pbx3, Pcdhb16, Pcmtd1, Pcyox1, Pde4b, Pde4dip, Pde7b, Pdgfra, Pds5b, Peli2, Phf14, Phf3, Pias1, Pik3ip1, Pik3r1, Pikfyve, Pip4p2, Pisd, Plat, Plekha1, Plekha3, Plpp5,
Plxnd1, Pm20d2, Pnisr, Pnma2, Polr3f, Pou3f3, Ppm1k, Ppm1l, Ppp1r12c, Ppp1r13l, Ppp1r9a, Ppp3cb, Ppp3r1, Ppp6r3, Pptc7, Prdx3, Prkaa1, Prkar1a, Pkd2, Prnp, Prr14l, Prrc2b, Psd3, Ptp4a2, Ptprg,
Ptprr, Pum1, Pum2, Purg, Qki, Qser1, Qtman, R3hdm2, Rab11fip1, Rabgap1l, Ralgapa2, Rapgefl1, Rbm18, Rce1, Reck, Reep1, Rev3l, Rictor, Rnf111, Rnf141, Rnf214, Rnf44, Robo1, Robo2, Rpgrip1l,
Rragc, Sall3, Scmh1, Scn1a, Sdc3, Sdhaf3, Selenoi, Sema5a, Septin2, Septin3, Serinc3, Serpine2, Sestd1, Spp1, Sgpp1, Shroom2, Six2, Ski, Skil, Slain1, Slc14a1, Slc16a14, Slc18a2, Slc1a1, Slc23a1, Slc24a2,
Slc25a24, Slc25a3, Slc2a3, Slc35a1, Slc35a4, Slc41a1, Slc41a2, Slc44a5, Slc7a11, Slc7a1, Slc7a2, Slc9a6, Slit3, Slitrk4, Sltm, Smad5, Smad9, Smim15, Smoc1, Smtnl2, Snapc1, Snx9, Soat1, Socs6, Son, Sort1,
Sos1, Sox11, Sox4, Spag1, Spag9, Sphkap, Srsf11, Srsf2, Stau2, Stk24, Strn, Stt3a, Stxbp1, Sufu, Suz12, Sv2a, Syap1, Synj1, Syt2, Tanc2, Tapt1, Tardbp, Tax1bp1, Tbc1d20, Tbc1d2b,
Tbl2, Tcf4, Tenm4, Tfap2b, Tgfbr1, Tgfbr2, Tgfbr3, Tgif1, Thap2, Tmc8, Tmed5, Tmeff2, Tmem106b, Tmem178b, Tmem185a, Tmem209, Tmem240, Tmem248, Tmem33, Tmem47, Tmem69, Tmod2, Tmx4, Tnks2, Tom1l1,
Tpd52, Trappc8, Trim2, Tspan2, Ttc39b, Txndc5, Ubald2, Ube4b, Ubl3, Ubn1, Ubr3, Ugcg, Ugdh, Usp25, Utrn, Vamp3, Vbp1, Vcam1, Vcan, Vegfa, Vezt, Vopp1, Washc4, Wdr37, Wipf1,
Wnt11, Xpo5, Xpr1, Yes1, Ywhab, Ywhag, Zbtb33, Zcchc24, Zcchc9, Zfp260, Zfp276, Zfp365, Zfp512, Zfp532, Zfp583, Zfp664, Zfp697, Zfp800, Zik1, Zkscan1, Zmynd11, ZNF208, ZNF397, Znrf2
